Gene list: photoreceptor cell fate determination (GO:0043703)
Species: Drosophila melanogaster
Database: FlyEnrichr library GO Biological Process GeneRIF Predicted zscore
Set type: genes predicted for the term from their co-expression with genes already linked to it

Genes (73):
18w, bou, bowl, CBP, Cbp80, Cep135, ci, CtBP, Dcp-1, Delta, Dlish, dlp, Doc1, Doc2, Doc3, drl, ec, ed, en, exd, Fas3, fj, ft, fz, fz2,
grh, grn, gukh, heph, hh, HnRNP-K, ihog, Ino80, Inx2, Inx3, jing, Lac, mav, MED24, mid, mirr, N, nkd, noc, numb, ogre, pbl, PlexB, pod1, pon,
Psi, ptc, pzg, robo2, rump, S, salm, sdk, shg, sinu, smo, Spt6, Su(var)3-9, tgo, tkv, Tollo, trn, uif, Utx, wg, wls, Wnt5, zld
